VS-5584
Homo sapiens, DGIdb

Targets (11):
- FLT3 (fms related receptor tyrosine kinase 3): JAX-CKB
- MTOR (mechanistic target of rapamycin kinase): inhibitor; ChEMBL, GuideToPharmacology, TTD
- PIK3CA (phosphatidylinositol-4,5-bisphosphate 3-kinase catalytic subunit alpha): inhibitor; ChEMBL, GuideToPharmacology, JAX-CKB
- PIK3CB (phosphatidylinositol-4,5-bisphosphate 3-kinase catalytic subunit beta): inhibitor; ChEMBL, GuideToPharmacology
- PIK3CD (phosphatidylinositol-4,5-bisphosphate 3-kinase catalytic subunit delta): inhibitor; ChEMBL, GuideToPharmacology
- PIK3CG (phosphatidylinositol-4,5-bisphosphate 3-kinase catalytic subunit gamma): inhibitor; ChEMBL, GuideToPharmacology, TTD
- PIK3R1 (phosphoinositide-3-kinase regulatory subunit 1): inhibitor; ChEMBL
- PIK3R2 (phosphoinositide-3-kinase regulatory subunit 2): inhibitor; ChEMBL
- PIK3R3 (phosphoinositide-3-kinase regulatory subunit 3): inhibitor; ChEMBL
- PIK3R5 (phosphoinositide-3-kinase regulatory subunit 5): inhibitor; ChEMBL
- PTEN (phosphatase and tensin homolog): JAX-CKB
